Organism: Danio rerio
Source: Alliance of Genome Resources disease annotations
Evidence codes: IEA electronic annotation

Associated genes (5):
- aqp4 (aquaporin 4): marker via orthology, IEA based on AQP4 (Hsa)
- dnmt3ba (DNA methyltransferase 3 beta, duplicate a): implicated via orthology, IEA based on DNMT3B (Hsa)
- dnmt3bb.1 (DNA methyltransferase 3 beta, tandem duplicate b.1): implicated via orthology, IEA based on DNMT3B (Hsa)
- dnmt3bb.2 (DNA methyltransferase 3 beta, tandem duplicate b.2): implicated via orthology, IEA based on DNMT3B (Hsa)
- dnmt3bb.3 (DNA methyltransferase beta, tandem duplicate b.3): implicated via orthology, IEA based on DNMT3B (Hsa)

Disease: thymoma
A thymus cancer that derives from epithelial cells located in the thymus. The tumor cells in a thymoma look similar to the normal cells of the thymus, grow slowly, and rarely spread beyond the thymus.
Identifier: DOID:3275
Synonyms: thymomas
Parent terms: is a thymus cancer; is a Complex and Mixed Neoplasms
